NBPF20
Homo sapiens, Harmonizome dataset Pathway Commons Protein-Protein Interactions

neuroblastoma breakpoint family, member 20. This gene is a member of the neuroblastoma breakpoint family (NBPF) which consists of dozens of recently duplicated genes primarily located in segmental duplications on human chromosome 1. This gene family has experienced its greatest expansion within the human lineage and has expanded, to a lesser extent, among primates in general. Members of this gene family are characterized by tandemly repeated copies of DUF1220 protein domains. Gene copy number variations in the human chromosomal region 1q21.1, where most DUF1220 domains are located, have been implicated in a number of developmental and neurogenetic diseases such as microcephaly, macrocephaly, autism, schizophrenia, mental retardation, congenital heart disease, neuroblastoma, and congenital kidney and urinary tract anomalies. Altered expression of some gene family members is associated with several types of cancer. This gene family contains numerous pseudogenes. [provided by RefSeq, Mar 2014] (NCBI Entrez Gene Database, 100288142)

Link: http://www.ncbi.nlm.nih.gov/gene/100288142
Set type: interacting protein
Association: protein-protein associations from low-throughput or high-throughput protein-protein interaction data
Measurement: association by data aggregation

Genes (1):
UBC
